Organism: Homo sapiens
Source: DisGeNET, curated associations
Class: Sign or Symptom

Associated genes (10):
- DMD (dystrophin): score 0.50; CTD; 1 papers
- PMP22 (peripheral myelin protein 22): score 0.44; CTD; 1 papers
- AMPD1 (adenosine monophosphate deaminase 1): score 0.41; CTD; 1 papers
- GYG1 (glycogenin 1): score 0.41; CTD; 1 papers
- TBCD (tubulin folding cofactor D): score 0.40; CTD; 1 papers
- MYOT (myotilin): score 0.31; CTD; 1 papers
- CSF2 (colony stimulating factor 2): score 0.30; CTD; 1 papers
- CSF3 (colony stimulating factor 3): score 0.30; CTD; 1 papers
- TTN (titin): score 0.30; CTD; 1 papers
- CAMKMT (calmodulin-lysine N-methyltransferase): score 0.30; CTD; 1 papers

Disease: Muscle Weakness
UMLS: C0151786
